Organism: Homo sapiens
Source: Gene Ontology annotations
Aspect: molecular function
Evidence codes: IPI physical interaction

Genes annotated directly (1):
- IQGAP3 (IQ motif containing GTPase activating protein 3): enables, IPI with MYL6B PMID:21299499

GO term: myosin VI light chain binding
Binding to a light chain of a myosin VI complex.
Identifier: GO:0070856
Parent terms: is a myosin light chain binding; is a myosin VI binding
